Relations of Homo sapiens METAP1D in MSigDB transcription factor motif sets, through Pathway Commons

METAP1D has its expression controlled by MAX; MYC; NFE2; PAX6; SP1.